Fenoterol
Homo sapiens, Harmonizome dataset CTD Gene-Chemical Interactions

Link: http://ctdbase.org/detail.go?type=chem&acc=D005280
Set type: chemical
Association: gene-chemical associations by manual literature curation
Measurement: association by literature curation

Genes (12):
EPO, CXCL8, ADRB2, MAPK3, MAPK1, ADRB3, MPO, REN, G6PD, CAT, LEP, ADRB1
